COMPARTMENTS Curated Protein Localization Evidence Scores
Organism: Homo sapiens
Source: Harmonizome
protein subcellular localization evidence scores by manual literature curation

## transmembrane collagen trimer
Any collagen trimer that passes through a lipid bilayer membrane. (Gene Ontology, GO_0030936)
Genes: COL13A1

## proteasome activator complex
A multisubunit complex that activates the hydrolysis of small nonubiquitinated peptides by binding to the proteasome core complex. (Gene Ontology, GO_0008537)
Genes: PSME2, PSME3, PSME1

## kinesin i complex
A complex of two kinesin heavy chains and two kinesin light chains. (Gene Ontology, GO_0016938)
Genes: KLC2

## ski complex
A protein complex that regulates RNA degradation by the exosome complex. In Saccharomyces the complex has a heterotetrameric stoichiometry consisting of one copy each of Ski2p and Ski3 and two copies of Ski8p. (Gene Ontology, GO_0055087)
Genes: SKIC3, SKIC2, SKIC8

## cytoplasmic chromosome
A chromosome found in the cytoplasm. (Gene Ontology, GO_0000229)
Genes: NPM2, POLG2

## nos2-cd74 complex
A protein complex comprising nitric oxide synthase 2 and CD74. This stable complex formation is thought to prevent CD74 degradation by caspases. (Gene Ontology, GO_0035693)
Genes: CD74

## integrin alpha3-beta1 complex
An integrin complex that comprises one alpha3 subunit and one beta1 subunit. (Gene Ontology, GO_0034667)
Genes: ITGA3, ITGB1

## nuclear telomeric heterochromatin
Heterochromatic regions of the chromosome found at the telomeres of a chromosome in the nucleus. (Gene Ontology, GO_0005724)
Genes: CNOT12, SIRT6

## glial limiting end-foot
Terminal process of astrocyte that extends to the surface of the central nervous system. Together, glial limiting end-feet form the glial limiting membrane or glia limitans. (Gene Ontology, GO_0097451)
Genes: ADGRG1

## ulk1-atg13-fip200 complex
A protein complex that is essential for mammalian autophagy, and consists of at least 3 proteins: ULK1, ATG13 and RB1CC1(FIP200). This complex is the mammalian counterpart of Atg1-Atg13-Atg17 in yeast. (Gene Ontology, GO_0070969)
Genes: ULK1, ATG13, RB1CC1

## plus-end kinesin complex
Any complex that includes a dimer of molecules from the kinesin superfamily and any associated proteins, and moves towards the plus end of a microtubule. (Gene Ontology, GO_0005873)
Genes: KIF3B, KIF15

## internode region of axon
An axon part that is located between the nodes of Ranvier and surrounded by compact myelin sheath. (Gene Ontology, GO_0033269)
Genes: PARD3, ERMN, MBP

## brisc complex
A protein complex that contains the FAM175B/ABRO1, BRCC3/BRCC36, BRE/BRCC45 and MERIT40/NBA1 proteins, and specifically cleaves K63-linked polyubiquitin chains. (Gene Ontology, GO_0070552)
Genes: BABAM1, ABRAXAS2, BABAM2, BRCC3

## msl complex
A histone acetyltransferase complex that catalyzes the acetylation of a histone H4 lysine residue at position 16. In human, it contains the catalytic subunit MOF, and MSL1, MSL2 and MSL3. (Gene Ontology, GO_0072487)
Genes: MSL2, MSL3, MSL1, KAT8

## supraspliceosomal complex
Multicomponent complex of RNA and proteins that is composed of four active spliceosomes, termed native spliceosomes, connected to each other by the pre-mRNA. The supraspliceosome is the nuclear machine where the pre-mRNA processing takes place, like the 5'-end capping, 3'-end cleavage, splicing and editing. (Gene Ontology, GO_0044530)
Genes: UPF1, RBMXL1, RBMX, ADAR

## polycystin complex
A stable heterodimeric complex composed of polycystin-1 and polycystin-2. (Gene Ontology, GO_0002133)
Genes: PKD2, PKD1

## t-utp complex
A protein complex that forms a subcomplex of the 90S preribosome and is required for the subsequent assembly of the rest of the preribosome. In S. cerevisiae, it is composed of Utp5p, Utp4p, Nan1p, Utp8p, Utp9p, Utp10 and Utp15p. (Gene Ontology, GO_0034455)
Genes: NOL11, UTP4

## apolipoprotein b mrna editing enzyme complex
Protein complex that mediates editing of the mRNA encoding apolipoprotein B; catalyzes the deamination of C to U (residue 6666 in the human mRNA). Contains a catalytic subunit, APOBEC-1, and other proteins (e.g. human ASP; rat ASP and KSRP). (Gene Ontology, GO_0030895)
Genes: A1CF, APOBEC3D, APOBEC3G, APOBEC3F

## bax complex
An oligomeric protein complex consisting of BAX, a member of the Bcl-2 family of anti- and proapoptotic regulators. (Gene Ontology, GO_0097144)
Genes: BAX

## lamin filament
Any of a group of intermediate-filament proteins that form the fibrous matrix on the inner surface of the nuclear envelope. They are classified as lamins A, B and C. (Gene Ontology, GO_0005638)
Genes: LMNB1, NARF, LMNA, LMNB2, EIF6

## u2-type spliceosomal complex
Any spliceosomal complex that forms during the splicing of a messenger RNA primary transcript to excise an intron that has canonical consensus sequences near the 5' and 3' ends. (Gene Ontology, GO_0005684)
Genes: TFIP11, SF3A1, GCFC2, PRPF31, SNRPC

## collagen type xvi trimer
A collagen trimer containing alpha(XVI) chains; type XVI trimers can associate with microfibrils. (Gene Ontology, GO_0005597)
Genes: COL16A1

## bim-bcl-xl complex
A heterodimeric protein complex consisting of BIM and BCL-xl, members of the Bcl-2 family of anti- and proapoptotic regulators. (Gene Ontology, GO_0097140)
Genes: BCL2L11

## fancm-mhf complex
A protein complex contains the proteins FANCM and MHF, or their orthologs, plays an essential role in DNA remodeling, protects replication forks, and is conserved in eukaryotes. (Gene Ontology, GO_0071821)
Genes: FANCM, STRA13, CENPS

## ell-eaf complex
A heterodimeric protein complex that acts as an RNA polymerase II elongation factor; the complex is conserved from yeast to humans, and is present in S. pombe, but absent from S. cerevisiae. (Gene Ontology, GO_0032783)
Genes: EAF1, EAF2

## endoplasmic reticulum sec complex
An endoplasmic reticulum membrane-associated complex involved in the translocation of proteins that are targeted to the ER. In yeast, this complex consists of two subcomplexes, namely, the Sec61 complex and the Sec62/Sec63 complex. (Gene Ontology, GO_0031205)
Genes: SEC61B, DNAJC3

## hyaluranon cable
A cable structure, surrounding some cell types (e.g. proximal or bronchial tubular epithelial cells), and composed of hyaluranon (HA), a ubiquitous connective tissue glycosaminoglycan. (Gene Ontology, GO_0036117)
Genes: HAS3, HYAL1

## grb2-egfr complex
A protein complex that contains the epidermal growth factor receptor (EGFR) and Grb2, and is involved in linking EGFR activation to the p21-Ras pathway. (Gene Ontology, GO_0070436)
Genes: TNK2, GRB2

## collagen type vi trimer
A collagen heterotrimer containing type VI alpha chains in alpha1(VI)alpha2(VI)alpha3(VI) trimers; type VI collagen triple helices associate to form beaded fibrils. (Gene Ontology, GO_0005589)
Genes: COL6A1, COL6A3, DCN

## ubc13-mms2 complex
A heterodimeric ubiquitin conjugating enzyme complex that catalyzes assembly of K63-linked polyubiquitin chains, which act as a signal to promote error-free DNA postreplication repair; in Saccharomyces the complex comprises Ubc13p and Mms2p. (Gene Ontology, GO_0031372)
Genes: UBE2N, UBE2V2

